GO term: mitotic M phase
Species: Candidozyma auris
Database: Gene Ontology annotations
Description: A cell cycle phase during which nuclear division occurs, and which is comprises the phases: prophase, metaphase, anaphase and telophase and occurs as part of a mitotic cell cycle.
Identifier: GO:0000087
Synonyms: M phase of mitotic cell cycle; M-phase of mitotic cell cycle
Parent terms: is a M phase; is a mitotic cell cycle phase
Aspect: biological process
Evidence codes: IEA electronic annotation

Genes annotated directly (1):
- CJI97_002904: acts upstream of or within, IEA
